Organism: Mus musculus
Source: Gene Ontology annotations
Aspect: biological process
Evidence codes: IMP mutant phenotype

Genes annotated directly (1):
- Spns2 (SPNS lysolipid transporter 2, sphingosine-1-phosphate): acts upstream of or within, IMP PMID:22664872

Further genes annotated to more specific terms (1):
Ihh

GO term: regulation of eye pigmentation
Any process that modulates the frequency, rate or extent of establishment of a pattern of pigment in the eye of an organism.
Identifier: GO:0048073
Parent terms: is a regulation of developmental pigmentation
Regulates: regulates eye pigmentation
Child terms with annotated genes: negative regulation of eye pigmentation (1)
